Organism: Homo sapiens
Source: Enrichr library DisGeNET
Set type: genes associated with a disease
Resource: https://www.disgenet.org

Genes (10):
- FECH (ferrochelatase)
- EREG (epiregulin)
- ALAS1 (5'-aminolevulinate synthase 1)
- SUCLA2 (succinate-CoA ligase ADP-forming subunit beta)
- ALAS2 (5'-aminolevulinate synthase 2)
- ABCG2 (ATP binding cassette subfamily G member 2 (JR blood group))
- TXNRD1 (thioredoxin reductase 1)
- POMC (proopiomelanocortin)
- BTC (betacellulin)
- AREG (amphiregulin)

Gene list: Erythropoietic Protoporphyria
